Organism: Arabidopsis thaliana
Source: Plant Cistrome DAP-seq (O'Malley et al. 2016)
Assay: DAP-seq on native, methylated leaf genomic DNA
Peaks: 1208
Target rule: peak summit from 1,000 bp upstream to 200 bp downstream of the gene start

Genes with a peak near their start (536):
ARFA1E, AT1G35625, BSL1, AT2G29790, AT5G67411, LOL2, AT1G49032, ATB' GAMMA, MYB41, AT3G54520, BPEp, HB18, AT3G62988, EPF1, AT1G65486, FH4, AT5G28630, NIP3;1, SLY2, AT2G32220, AT3G44718, MRPL11, AT2G08986, AT1G69900, NodGS,
AT4G20920, AT1G51850, AT1G28940, TT2, AT4G32360, AT1G15890, AT5G38212, AT4G20770, AT1G05575, AT1G26170, AT4G27620, AT3G49410, PUP14, AT1G06330, EMB2766, AT3G01961, AT5G55060, AT1G09410, AT5G38900, SULTR1;1, AT1G11490, AT1G45238, AT4G32970, AT1G59570, AT1G65483,
AT3G51360, PROT2, AT4G19220, AT2G33900, AT2G40020, LHT7, AT4G15053, sks4, AT2G23200, JAZ1, AT1G20770, AT3G57700, AT4G27640, AT1G17850, AT5G59990, AT1G36970, ATMND1, AT5G55131, AT1G43680, AT3G09030, AT1G67620, RHS19, AT1G67930, AT2G15780, GH9B16,
AT2G18770, AT2G32520, AT1G30700, AT3G17920, AT1G72870, ACA1, AT2G44220, UVR8, AT5G03380, AT4G11940, AT2G27660, AT3G60290, PSY1R, AT3G22030, LUH, ROPGEF11, AT1G64840, AT1G02610, AT5G06990, TAF4B, AT5G08450, PER4, AT1G23510, AT4G38820, MVD1,
VMA10, AT4G03440, AT3G46280, NUDT5, AT1G61710, WAKL4, AT5G41660, AT3G22845, AT1G51790, AT2G39518, SAE2, AT3G51220, WAKL6, AT2G16530, AT2G42060, LPPepsilon1, AT5G39770, PHB3, PSK6, GAMMA-H2AX, ACLA-3, NAC044, AT5G55132, AT4G17215, PDE337,
WRKY35, AT5G38905, AT1G70810, CERK1, AT1G11500, AT1G70420, AT2G46915, AT3G63380, AT1G75710, AT5G55610, AT4G16195, CRK6, AT3G15120, AT5G59260, EDA3, MES14, AT4G32870, FQR1, AT3G14740, AT2G43630, AT1G64830, RABA1b, AT1G48220, AT1G15540, AT3G13800,
AT4G11000, AT2G18162, AT1G53350, LSF1, AT1G09195, EMB3123, AT5G49555, emb2746, AT1G17640, CYP705A6, AT3G59695, ABCI12, CK1, RIN13, AT4G16650, SDH2-3, AT5G24610, LYK5, WRKY50, UBP11, AT4G23520, MSRB2, AT3G49400, AT3G48570, AT1G56180,
CYP78A8, CYP71B7, AT2G22650, AT1G65481, CRK10, AT1G59910, AT2G36255, AT5G44375, AT4G20100, AT1G14550, AT1G34570, AT5G18360, AT5G40590, OGG1, AT1G02620, AT1G33880, AT5G23989, RLP11, AT1G30720, AT1G17860, GSA1, CYP71B2, AT5G08460, AT5G55600, AT3G58720,
SWI3C, CBP60G, AT2G43620, AT4G17998, SAUL1, AT5G13890, AT2G14878, AT3G51340, AT1G72060, CYCD2;1, AT2G29995, UBC33, AT1G67635, AT2G33910, AT5G36925, AT1G15885, AT5G01712, AT1G19380, AT1G34320, AT1G74750, SEP1, AT5G48440, AT2G46150, AT5G48657, AT1G75163,
AT5G66390, AT3G24610, AT1G05700, AT5G65166, AT2G33780, AT3G01400, RK3, AT5G11970, AT4G21213, AT1G76120, GOS11, AT5G63168, emb1513, VCL1, ORP1A, AT1G54355, AT5G05190, CRK11, RPM1, AT1G17610, AT3G07510, emb2739, ECA2, AT5G54760, EMB3137,
AT2G33890, AT5G40595, LUL4, AT2G36440, AT3G09960, AT1G45240, LUL3, AT2G39980, AT1G23710, Cand6, AT5G18661, AT1G10180, AT1G66780, AT3G15357, AT1G17600, AT3G12040, AT2G03810, AT4G09110, AGP11, PERK9, CCX4, AT4G02250, AT3G21650, RLP22, AT1G53635,
AT5G62710, MKS1, STT3A, AT5G55055, LECRKA4.1, MYB23, AT5G48605, AT4G18000, CRK5, PR4, AT4G14385, AT1G33610, AT1G28840, AT5G57230, BIA1, PCB2, GCS1, ACLA-1, AMY2, AT1G65500, CAD1, ABCB17, AT4G14390, IWS1, MYB80,
AT1G16930, AT4G03443, AT5G62420, CAX4, CNX5, AT5G59680, AT1G52200, DIN2, PROPEP3, CAM3, AT5G44470, CNGC17, AT2G22230, AT2G37820, PER64, AT3G13500, AT1G51805, AT5G28320, AT5G53486, AT5G41170, CAM2, PHT4;6, AT5G51590, LYM2, VPS26A,
AT4G23330, AT1G76070, AT3G60540, AT5G10695, AT1G13380, AT1G44160, AT4G30640, FCLY, AT1G54700, ETG1, AT1G63740, CYP81D7, CLPP5, AT2G20830, OVA5, WRKY29, AT4G03460, CYP705A13, AT5G25450, SPL1, AT5G59170, GER2, WAVH2, GH9B17, bZIP2,
AT1G14549, ABCB12, CRK15, AT2G34930, AT5G54370, CYP59, AT1G78190, PLL2, AT4G24310, AT1G31220, AT5G44910, LYK4, AT4G34180, UPS1, AT1G53366, IRT1, AT5G36930, AT3G01513, AT1G28250, AT1G45229, MS2, AT1G27180, AT5G10690, AT5G24040, LUT2,
AT1G71691, AT1G51370, AT5G38910, ATSAC1B, AT4G34150, AT1G18940, EXO70H2, TCP20, AT1G48200, AT5G03370, LEA14, AT4G25580, AT1G28950, AT1G55690, AT5G03390, AT2G31018, MPK2, AT4G30150, ERO1, AT1G13550, AT1G48640, DABB1, CRK24, HEMA2, AT2G24130,
AT5G51180, NiaP, AT4G16840, ELF5A-3, AT2G01023, AUG1, AT2G34330, AT1G11925, AT1G12010, CCR1, AT2G42110, EDA8, AT5G25440, VSR6, AT1G48080, AT4G18465, UGT88A1, ESP, AT3G02790, PP2-B6, AT2G18980, AT1G26100, AT2G20835, CAD6, AT2G31990,
AT5G63900, CRK26, AT2G02730, AT1G51860, AT3G26910, NPL41, AT3G18450, AT2G35910, RTL1, AT3G13594, AT1G72290, AT2G40113, AT1G23840, WAKL5, AT5G06480, AT5G40690, PDIL1-5, AT4G24300, AT1G47497, AT1G07175, AT4G26940, AT5G26180, ABCB11, AT4G24290, AT3G59570,
POLA2, NPR4, AT4G15563, WOX4, AT2G40010, AT5G44090, AT2G27590, AT5G48660, AT1G76580, AT2G41750, AT1G56460, PPI2, TTA1, NAC001, WAKL2, AT1G28930, AT2G36260, AT1G12030, EXO70C2, AT1G30660, PSAD-2, ATHM2, AT5G10605, AT5G47740, MEE39,
VAP27-1, AT2G17760, AT1G15400, VAMP725, AT3G04721, AT1G15530, HLECRK, AT5G01710, AT5G53110, AT5G12340, MAPKKK14, ZIP2, AGP6, TOP3A, AT3G42550, PUP8, CNGC3, AT5G04730, AT1G77290, CYP81K1, AT1G02360, AT1G80450, TBL30, AT2G15170, AAE18,
CRR4, AT5G38990, AT1G72860, AT1G77370, AT1G69980, CBL7, AT1G69450, AT4G31930, AT5G47980, AT1G53710, AT2G32090, AT5G11325, AT1G30780, AT3G06142, AT3G19430, AT1G50180, CYP82C4, AT1G53370, GLIP5, VSR5, AT1G64385, CARA, AT4G22530, AT1G48070, AT4G28703,
G6PD4, AT3G15518, AT1G16100, AT4G00905, AT5G44585, AT3G51330, AT5G60320, AT3G28480, AT3G53170, AT4G08555, AT1G33840

Regulon: WRKY11 binding targets
Family: WRKY
Product: WRKY DNA-binding protein 11
GEO sample: GSM1925682
